thiopurine S-methyltransferase activity
Homo sapiens, Gene Ontology annotations

Catalysis of the reaction: S-adenosyl-L-methionine + a thiopurine = S-adenosyl-L-homocysteine + a thiopurine S-methylether.

Identifier: GO:0008119
Parent terms: is a S-methyltransferase activity; is a S-adenosylmethionine-dependent methyltransferase activity
Aspect: molecular function
Evidence codes: IBA biological aspect of ancestor; IDA direct assay; IEA electronic annotation; TAS traceable author statement

Genes annotated directly (1):
- TPMT (thiopurine S-methyltransferase): enables, IDA PMID:18484748; IDA PMID:657528; TAS PMID:8316220; TAS; 2 more
